Necrosis
Homo sapiens, DisGeNET, all sources

UMLS: C0027540
Class: Organ or Tissue Function

Score 0.3 or more (55):
- AGT (angiotensinogen)
- AHR (aryl hydrocarbon receptor)
- APP (amyloid beta precursor protein)
- FAS (Fas cell surface death receptor)
- ARG2 (arginase 2)
- ATF4 (activating transcription factor 4)
- BCL2 (BCL2 apoptosis regulator)
- BCR (BCR activator of RhoGEF and GTPase)
- CAST (calpastatin)
- CAT (catalase)
- CD40LG (CD40 ligand)
- CDC42 (cell division cycle 42)
- SLC31A1 (solute carrier family 31 member 1)
- CTF1 (cardiotrophin 1)
- CTSB (cathepsin B)
- CYP2E1 (cytochrome P450 family 2 subfamily E member 1)
- DMD (dystrophin)
- FABP3 (fatty acid binding protein 3)
- GAPDH (glyceraldehyde-3-phosphate dehydrogenase)
- GATM (glycine amidinotransferase)
- GSTP1 (glutathione S-transferase pi 1)
- HMGB1 (high mobility group box 1)
- IFNG (interferon gamma)
- IL1B (interleukin 1 beta)
- IL1RN (interleukin 1 receptor antagonist)
- IL6 (interleukin 6)
- IL17A (interleukin 17A)
- KRT18 (keratin 18)
- LGALS3 (galectin 3)
- LPL (lipoprotein lipase)
- MGMT (O-6-methylguanine-DNA methyltransferase)
- MTHFR (methylenetetrahydrofolate reductase)
- MYCN (MYCN proto-oncogene, bHLH transcription factor)
- NFE2L2 (NFE2 like bZIP transcription factor 2)
- NOS2 (nitric oxide synthase 2)
- POMC (proopiomelanocortin)
- PRNP (prion protein (Kanno blood group))
- RBP4 (retinol binding protein 4)
- SET (SET nuclear proto-oncogene)
- SOD1 (superoxide dismutase 1)
- SOD2 (superoxide dismutase 2)
- SOD3 (superoxide dismutase 3)
- SPARC (secreted protein acidic and cysteine rich)
- TBXA2R (thromboxane A2 receptor)
- TNF (tumor necrosis factor)
- TNNT2 (troponin T2, cardiac type)
- AIFM1 (apoptosis inducing factor mitochondria associated 1)
- ATG5 (autophagy related 5)
- NR1H4 (nuclear receptor subfamily 1 group H member 4)
- ATG7 (autophagy related 7)
- PUF60 (poly(U) binding splicing factor 60)
- HAVCR1 (hepatitis A virus cellular receptor 1)
- DPP7 (dipeptidyl peptidase 7)
- RDH13 (retinol dehydrogenase 13)
- MIR192 (microRNA 192)

Score 0.1 to 0.3 (5):
ANGPT2, FASLG, CCN2, ABCC8, FGF19
